Nonsense Mediated Decay (NMD) independent of the Exon Junction Complex (EJC)
Homo sapiens, Harmonizome dataset Reactome Pathways

Link: http://www.reactome.org/PathwayBrowser/#/R-HSA-975956
Set type: pathway
Association: protein-pathway associations from curated pathways
Measurement: association by literature curation

Genes (89):
RPL6, RPS23, RPS12, RPL13A, RPS7, RPS10, RPL19, UPF1, RPL37A, ETF1, RPS16, RPS6, RPL35, RPS14, RPL23A, RPL3, RPL21, RPL4, RPS8, RPL23, RPL28, EIF4G1, RPL26L1, RPS15, RPS4Y1,
RPL12, RPL8, RPL41, RPL37, RPL13, RPL36, RPS11, RPLP2, RPL10A, UBA52, RPL17, RPS27A, RPS25, RPL7A, RPS3, GSPT2, RPS19, RPS2, PABPC1, RPS26, RPS5, RPL31, RPL18A, RPLP1, RPL7,
RPL38, RPL39, RPS9, RPL24, RPS13, RPL18, RPS29, RPS24, RPL30, RPL26, RPL36A, RPS3A, RPS27, RPS4X, RPL15, RPL27, FAU, RPS21, RPS15A, RPL35A, RPL29, RPL11, RPLP0, NCBP2, RPL27A,
RPSA, RPL3L, RPS18, RPL9, RPS20, RPL14, RPL34, RPS28, NCBP1, RPS17, RPL10, RPL22, RPL5, RPL32
